Organism: Homo sapiens
Source: DISEASES (Jensen lab), knowledge channel; confidence from 1 to 5

Genes annotated directly: confidence 5, MedlinePlus (10):
RNF113A, AARS1, GTF2H5, CARS1, ERCC2, TARS1, ERCC3, GTF2E2, MARS1, MPLKIP

Term: trichothiodystrophy
A syndrome characterized by sparse, brittle, sulfur-deficient hair that is easily broken and in more severe cases delayed development, significant intellectual disability, and recurrent infections.
Identifier: DOID:0111866
Synonyms: ichthyosiform erythroderma with hair abnormality and mental and growth retardation; PIBIDS Syndrome; Pollitt syndrome; Trichothiodystrophies; trichothiodystrophy syndrome; trichothiodystrophy syndromes
Parent terms: is a syndrome; is a Skin Abnormalities; is a Genetic Skin Diseases; is a Multiple Abnormalities
